Regulon: AT2G38300 binding targets
Species: Arabidopsis thaliana
Database: Plant Cistrome DAP-seq (O'Malley et al. 2016)
Family: G2like
Product: myb-like HTH transcriptional regulator family protein
GEO sample: GSM1925296
Assay: DAP-seq on native, methylated leaf genomic DNA
Peaks: 845
Target rule: peak summit from 1,000 bp upstream to 200 bp downstream of the gene start

Genes with a peak near their start (327):
RK1, AT5G64735, AT4G39930, BES1, AT2G31090, AT2G37730, AT2G19572, AT4G34950, AT1G05990, RBL3, AT3G15860, WOX1, FD, NAC080, AT3G10195, AT3G17230, AT5G16740, CRF8, AT5G67150, AT1G34070, AT1G60590, AT1G32530, AT3G53740, AT1G08670, ATMYC1,
MIR169g, AT3G24710, AT2G01010, GLU2, NAC004, AT2G05540, GPX1, FAR6, AT5G35195, SOB5, LCR73, AT5G43211, AT1G56720, EMB2753, PGSIP7, AT4G36610, AT1G29210, AT5G06060, THO1, AT1G62050, AT3G55795, TBL4, AT5G16040, CAM2, AT5G06890,
BAP2, AT2G29040, WRKY29, CYP96A8, CYP82C3, AT5G44973, PAP5, AT4G03450, Phox3, AT1G15030, AT3G48060, AT3G61118, POLD4, AT3G29180, WRKY53, HMA2, AT1G76670, SPX1, WNK2, AT3G49790, SBT3.3, ADC2, AT3G32904, QS, AT3G01513,
AT3G17030, CLPR1, CPK21, AT4G32130, AT5G44705, AT5G62970, AT1G10020, AT5G58950, AT5G35690, AT4G05265, AT5G48657, AT3G13224, GRXS17, AT5G22720, AT3G09035, AT3G47660, AT5G18470, AT3G13223, SGP1, AT4G39925, AT1G22330, AT5G07260, AT2G20590, AT2G19730, ILR2,
AT2G39640, MIS12, AT5G40270, RGXT1, AT4G29360, AT1G78150, LACS9, AT1G02210, ASN3, AT2G35080, AT5G06180, AT1G17147, AT2G38180, AT1G37007, RGP4, AT5G40810, AT1G24068, AT4G33900, SUMM2, CYP707A2, AT1G67460, HAT22, AT4G15980, AT5G22160, HD2B,
AT5G56790, AT3G45760, ZW18, AT1G01115, AT2G35090, AT4G03290, AT3G47200, AT3G41761, AT5G35695, AT4G29950, Phox1, WRI1, AT1G05970, MC3, AGL57, BGLU28, AT1G15120, TPP, TBL1, PSD2, AT5G48660, AT4G10070, AT5G37670, AT3G08990, GILP,
PAP26, SBPASE, PHT1;6, AT2G22620, MIR157a, BG_PPAP, AT4G13230, AT4G11985, KNAT3, AT4G19610, AT4G15053, AT4G27250, AT1G22600, ARPC4, AT3G24715, RLP55, AT4G16060, AT3G22350, AT4G11177, AT1G48230, AT3G26760, AT2G36792, GATA14, HINT3, AT2G42885,
AT5G45350, NIT1, PGDH, AT4G10603, NAGS2, AT5G61100, RR23, AT2G07362, AT5G19090, AT1G65900, AT5G03030, AT5G17340, AT5G10740, AT1G52330, PTAC13, AT3G46950, AT4G05270, CDS2, AT4G10540, AT5G49210, HSL1, RSL4, AT5G07730, AT1G76520, SIP1A,
FAR4, SIGE, AT3G21710, AT4G13030, AT1G31910, AT4G37250, AT3G59800, AT5G46680, MIR778, ARF17, SAUL1, AT5G49800, bZIP42, AT2G37435, AT5G13200, SDR4, AT1G08940, NET1B, ARFA1F, EMB2247, SYCO ARATH, NTT1, AT5G28320, NIK1, LBA1,
AT2G15695, AT1G27690, AT5G60260, AT2G04925, PLC2, EIF4B2, AT5G49200, AKN2, AT2G23060, scpl35, UGT84A1, AT3G15870, AT2G40230, AT5G60270, MGT9, AT2G19582, AT1G72190, rps15ab, AT4G12065, AT5G10745, AT5G50150, ELC-Like, AT2G22060, LSM6A, AT4G26820,
AT3G09032, AT1G29200, AT4G22940, AT5G37667, AT5G64572, PPCK2, ZIGA4, AT2G08986, FMO1, AT4G30000, AT5G63130, AT1G48745, PKS2, AT5G47000, AT4G29370, AT5G62890, SQD1, BCA3, AT4G01330, AT5G62570, AT1G63750, AT4G21500, AT1G30090, AT5G28300, AT3G10200,
GolS3, AT3G22040, AT1G67470, AT4G13450, AT5G67265, SCRL11, PPC3, AT3G54040, CB5-A, AT3G23160, PYL6, MIR166d, ATSPS4F, AT1G67238, ATSYTF, AT3G26922, AT4G01328, emb1997, ATL4, AT5G01542, AT1G51340, AT4G15660, PME31, AT1G05140, AT4G22120,
AT5G03370, RD19, RBP45A, ZAT6, LCR62, SCRL27, AT1G78140, PK1, AT1G21380, AT2G01023, SHL1, AT5G63120, OPT1, PHR1, AT4G32950, AT2G29870, DUT1, AT4G17990, GLIP6, MYB0, AT4G19390, AT3G05500, DUR3, AT3G46840, GDH3,
ZIP9, AT3G28820
